microRNA set: ciliary neurotrophic factor receptor binding
Species: Homo sapiens
Database: miEAA, miRPathDB GO Molecular function mature

microRNAs (2):
hsa-miR-223-5p, hsa-miR-511-3p
